LSM7 (Homo sapiens): relations recorded in curated interaction databases

LSM7 interacts with ACTA1 (BioGRID) [PMID 34133714]; AKAP7 (BioGRID) [PMID 33961781]; CIT (BioGRID) [PMID 31586073]; CLTA (BioGRID) [PMID 35271311]; CLTB (BioGRID) [PMID 35271311]; CORO2B (HPRD) [PMID 12165861]; CUL3 (BioGRID) [PMID 35563538]; DDIT4L (IntAct/BioGRID) [PMID 25416956, 31515488, 32296183]; DDRGK1 (BioGRID) [PMID 32807901]; DDX23 (BioGRID) [PMID 33961781]; EFTUD2 (BioGRID) [PMID 33961781]; EGLN3 (BioGRID) [PMID 26972000]; EPHA2 (BioGRID) [PMID 21988832]; EXOSC6 (BIND/BioGRID/HPRD) [PMID 15231747]; EXOSC8 (BIND/IntAct/BioGRID/HPRD) [PMID 15231747]; FARP1 (BioGRID) [PMID 33961781]; FKBP4 (IntAct/BioGRID) [PMID 25036637]; GEMIN2 (BioGRID) [PMID 33961781]; GEMIN6 (BioGRID) [PMID 33961781]; GEMIN8 (BioGRID) [PMID 33961781]; GXYLT1 (BioGRID) [PMID 35831314]; H4C1 (BioGRID) [PMID 30804502]; H4C11 (BioGRID) [PMID 30804502]; H4C12 (BioGRID) [PMID 30804502]; H4C13 (BioGRID) [PMID 30804502].
LSM7 interacts with H4C14 (BioGRID) [PMID 30804502]; H4C15 (BioGRID) [PMID 30804502]; H4C16 (BioGRID) [PMID 30804502]; H4C2 (BioGRID) [PMID 30804502]; H4C3 (BioGRID) [PMID 30804502]; H4C4 (BioGRID) [PMID 30804502]; H4C5 (BioGRID) [PMID 30804502]; H4C6 (BioGRID) [PMID 30804502]; H4C8 (BioGRID) [PMID 30804502]; H4C9 (BioGRID) [PMID 30804502]; HKDC1 (BioGRID) [PMID 33961781]; HNRNPA2B1 (BioGRID) [PMID 35271311]; HNRNPL (BioGRID) [PMID 28611215]; KIF14 (BioGRID) [PMID 31586073]; KLC2 (BioGRID) [PMID 26344197]; LARP7 (BioGRID) [PMID 26725010]; LDB1 (IntAct/BioGRID) [PMID 21988832]; LSM1 (IntAct/DIP/BioGRID/HPRD) [PMID 11920408, 19628699, 29395067, 33961781]; LSM14A (BioGRID) [PMID 29510985]; LSM2 (BIND/IntAct/DIP/BioGRID/HPRD) [PMID 11920408, 14667819, 15231747, 19628699, 22365833, 22939629 and 5 more]; LSM3 (BIND/IntAct/DIP/BioGRID/HPRD) [PMID 11920408, 15231747, 19628699, 22365833, 22939629, 26344197 and 3 more]; LSM4 (BIND/IntAct/DIP/BioGRID/HPRD) [PMID 11920408, 15231747, 19628699, 21988832, 22365833, 22939629 and 5 more]; LSM5 (BIND/IntAct/DIP/BioGRID/HPRD) [PMID 11591653, 11920408, 15231747, 19628699, 22365833, 22939629 and 8 more]; LSM6 (BIND/IntAct/DIP/BioGRID/HPRD) [PMID 11920408, 15231747, 19628699, 22365833, 22939629, 26344197 and 3 more]; LSM8 (BIND/IntAct/DIP/BioGRID/HPRD) [PMID 11920408, 15231747, 19628699, 33961781, 35831314].
LSM7 interacts with MEPCE (BioGRID) [PMID 17643375, 33961781]; MEX3B (BioGRID) [PMID 29395067]; MYC (BioGRID) [PMID 35013218]; MYCN (BioGRID) [PMID 35013218]; MYH13 (BIND/IntAct/BioGRID/HPRD) [PMID 15231747]; NAA38 (BioGRID) [PMID 26344197]; NBDY (IntAct) [PMID 27918561]; NMD3 (BioGRID) [PMID 26344197]; NPY1R (BIND/IntAct/BioGRID/HPRD) [PMID 15231747]; NUPR1 (BioGRID) [PMID 32780723]; PAIP1 (BioGRID) [PMID 35271311]; PATL1 (BioGRID) [PMID 33961781]; PFKM (IntAct/BioGRID) [PMID 21988832]; PKN2 (BioGRID) [PMID 26344197]; PLPBP (BioGRID) [PMID 33961781]; PMVK (BioGRID) [PMID 35271311]; PPIH (BioGRID) [PMID 33961781]; PPP2R5C (BioGRID) [PMID 26344197]; PRC1 (BioGRID) [PMID 31586073]; PRP4K (BioGRID) [PMID 35271311]; PRPF3 (BioGRID) [PMID 33961781]; PRPF31 (BioGRID) [PMID 33961781]; PRPF4 (IntAct/BioGRID) [PMID 19615732, 33961781]; PRPF6 (BioGRID) [PMID 33961781]; PRPF8 (BioGRID) [PMID 33961781].
LSM7 interacts with RAB29 (BIND/IntAct/BioGRID/HPRD) [PMID 15231747]; RAP1GDS1 (BioGRID) [PMID 33961781]; RASSF5 (IntAct/BioGRID) [PMID 21988832]; RBM42 (BioGRID) [PMID 33961781]; RECQL4 (BioGRID) [PMID 29229926]; RFX5 (BioGRID) [PMID 22939629]; SART1 (BioGRID) [PMID 33961781]; SART3 (IntAct/BioGRID) [PMID 15452143, 19615732, 33961781]; SBF2 (BioGRID) [PMID 33961781]; SF3A1 (BioGRID) [PMID 35271311]; SGTA (BioGRID) [PMID 26344197]; SMN1 (BioGRID/HPRD) [PMID 10851237]; SMN2 (BioGRID/HPRD) [PMID 10851237]; SNRNP27 (BioGRID) [PMID 33961781]; SNRPA (BioGRID) [PMID 35271311]; SNRPB (BioGRID) [PMID 33961781, 35271311]; SNRPC (BioGRID) [PMID 35271311]; SNRPD1 (BioGRID) [PMID 26344197, 33961781]; SNRPD2 (BioGRID) [PMID 26344197, 33961781, 35271311]; SNRPD3 (BIND/IntAct/BioGRID/HPRD) [PMID 15231747, 21988832, 22365833, 26344197]; SNRPE (BioGRID) [PMID 26344197, 33961781]; SNRPF (IntAct/BioGRID) [PMID 22365833, 32296183, 34133714, 35271311]; SNU13 (BioGRID) [PMID 33961781]; SNX27 (BioGRID) [PMID 34315543]; SSRP1 (BioGRID) [PMID 35271311].
LSM7 interacts with SYT17 (IntAct/BioGRID) [PMID 32296183]; TACC1 (IntAct/BioGRID) [PMID 12165861, 14603251]; TCL1B (IntAct/BioGRID) [PMID 32296183]; TMCO6 (BioGRID) [PMID 33961781]; TUT1 (BioGRID) [PMID 33961781]; TXNL1 (BioGRID) [PMID 26344197]; USP15 (BioGRID) [PMID 28276505]; USP39 (BioGRID) [PMID 33961781]; USP4 (IntAct/BioGRID) [PMID 19615732]; WBP4 (BioGRID) [PMID 33961781]; WDR44 (BioGRID) [PMID 22939629]; ZBTB8B (BioGRID) [PMID 22939629]; ZC3H18 (BioGRID) [PMID 29298432]; ZGPAT (BioGRID) [PMID 28878014]; ZNF511 (BioGRID) [PMID 33961781]; ZRANB1 (BioGRID) [PMID 35944360]; ZSCAN26 (IntAct/BioGRID) [PMID 21988832].
LSM7 is in a complex with ACIN1 (CORUM) [PMID 12226669]; ALYREF (CORUM) [PMID 12226669]; AQR (CORUM) [PMID 12226669]; BCAS2 (CORUM) [PMID 12226669]; BUD13 (CORUM) [PMID 12226669]; BUD31 (CORUM) [PMID 12226669]; CACTIN (CORUM) [PMID 12226669]; CD2BP2 (CORUM) [PMID 12226669]; CDC40 (CORUM) [PMID 12226669]; CDC5L (CORUM) [PMID 12226669]; CDK12 (CORUM) [PMID 12226669]; CFAP20 (CORUM) [PMID 12226669]; CIRBP (CORUM) [PMID 12226669]; CPSF6 (CORUM) [PMID 12226669]; CRNKL1 (CORUM) [PMID 12226669]; CTNNBL1 (CORUM) [PMID 12226669]; CWC15 (CORUM) [PMID 12226669]; CWC22 (CORUM) [PMID 12226669]; DDX17 (CORUM) [PMID 12226669]; DDX23 (IntAct/CORUM) [PMID 12226669, 14681455, 26912367, 30765414, 30975767]; DDX39B (CORUM) [PMID 12226669]; DDX3X (CORUM) [PMID 12226669]; DDX41 (CORUM) [PMID 12226669]; DDX46 (CORUM) [PMID 12226669]; DDX5 (CORUM) [PMID 12226669].
LSM7 is in a complex with DHX15 (CORUM) [PMID 12226669]; DHX16 (CORUM) [PMID 12226669]; DHX38 (CORUM) [PMID 12226669]; DHX8 (CORUM) [PMID 12226669]; DHX9 (CORUM) [PMID 12226669]; DNAJC8 (CORUM) [PMID 12226669]; EFTUD2 (IntAct/CORUM) [PMID 12226669, 14681455, 26912367, 30765414, 30975767]; EIF4A3 (CORUM) [PMID 12226669]; ESS2 (CORUM) [PMID 12226669]; HTATSF1 (CORUM) [PMID 12226669]; IGF2BP3 (CORUM) [PMID 12226669]; IK (CORUM) [PMID 12226669]; ISY1 (CORUM) [PMID 12226669]; LSM1 (CORUM) [PMID 15711010]; LSM2 (IntAct/CORUM) [PMID 10523320, 12226669, 14681455, 15711010, 26912367, 30765414 and 1 more]; LSM3 (IntAct/CORUM) [PMID 10523320, 12226669, 14681455, 15711010, 26912367, 30765414 and 1 more]; LSM4 (IntAct/CORUM) [PMID 10523320, 12226669, 14681455, 15711010, 26912367, 30765414 and 1 more]; LSM5 (IntAct/CORUM) [PMID 10523320, 14681455, 15711010, 26912367, 30765414, 30975767]; LSM6 (IntAct/CORUM) [PMID 10523320, 12226669, 14681455, 15711010, 26912367, 30765414 and 1 more]; LSM8 (IntAct/CORUM) [PMID 10523320, 14681455, 26912367, 30765414, 30975767]; LUC7L3 (CORUM) [PMID 12226669]; MAGOH (CORUM) [PMID 12226669]; MFAP1 (CORUM) [PMID 12226669]; MOV10 (CORUM) [PMID 12226669]; MTREX (CORUM) [PMID 12226669].
LSM7 is in a complex with NCBP1 (CORUM) [PMID 12226669]; NCBP2 (CORUM) [PMID 12226669]; NUDT21 (CORUM) [PMID 12226669]; PABPC1 (CORUM) [PMID 12226669]; PAXBP1 (CORUM) [PMID 12226669]; PLRG1 (CORUM) [PMID 12226669]; PPIE (CORUM) [PMID 12226669]; PPIH (CORUM) [PMID 12226669]; PPIL1 (CORUM) [PMID 12226669]; PPIL2 (CORUM) [PMID 12226669]; PPIL3 (CORUM) [PMID 12226669]; PPM1G (CORUM) [PMID 12226669]; PPWD1 (CORUM) [PMID 12226669]; PRP4K (CORUM) [PMID 12226669]; PRPF18 (CORUM) [PMID 12226669]; PRPF19 (CORUM) [PMID 12226669]; PRPF3 (CORUM) [PMID 12226669]; PRPF31 (IntAct/CORUM) [PMID 12226669, 14681455, 26912367, 30765414, 30975767]; PRPF4 (IntAct/CORUM) [PMID 12226669, 14681455, 26912367, 30765414, 30975767]; PRPF40A (CORUM) [PMID 12226669]; PRPF6 (IntAct/CORUM) [PMID 12226669, 14681455, 26912367, 30765414, 30975767]; PRPF8 (IntAct/CORUM) [PMID 12226669, 14681455, 26912367, 30765414, 30975767]; PUF60 (CORUM) [PMID 12226669]; RBM15 (CORUM) [PMID 12226669]; RBM17 (CORUM) [PMID 12226669].
LSM7 is in a complex with RBM22 (CORUM) [PMID 12226669]; RBM25 (CORUM) [PMID 12226669]; RBM39 (CORUM) [PMID 12226669]; RBM42 (IntAct) [PMID 14681455, 26912367, 30765414, 30975767]; RBM8A (CORUM) [PMID 12226669]; RNPS1 (CORUM) [PMID 12226669]; SART1 (IntAct/CORUM) [PMID 12226669, 14681455, 26912367, 30765414, 30975767]; SF1 (CORUM) [PMID 12226669]; SF3A1 (CORUM) [PMID 12226669]; SF3A2 (CORUM) [PMID 12226669]; SF3A3 (CORUM) [PMID 12226669]; SF3B1 (CORUM) [PMID 12226669]; SF3B2 (CORUM) [PMID 12226669]; SF3B3 (CORUM) [PMID 12226669]; SF3B4 (CORUM) [PMID 12226669]; SF3B6 (CORUM) [PMID 12226669]; SLU7 (CORUM) [PMID 12226669]; SMNDC1 (CORUM) [PMID 12226669]; SMU1 (CORUM) [PMID 12226669]; SNRNP200 (IntAct/CORUM) [PMID 12226669, 14681455, 26912367, 30765414, 30975767]; SNRNP27 (IntAct/CORUM) [PMID 12226669, 14681455, 26912367, 30765414, 30975767]; SNRNP40 (IntAct/CORUM) [PMID 12226669, 14681455, 26912367, 30765414, 30975767]; SNRNP70 (CORUM) [PMID 12226669]; SNRPA (IntAct/CORUM) [PMID 12226669, 14681455, 26912367, 30765414, 30975767]; SNRPA1 (CORUM) [PMID 12226669].
LSM7 is in a complex with SNRPB (IntAct/CORUM) [PMID 12226669, 14681455, 26912367, 30765414, 30975767]; SNRPB2 (CORUM) [PMID 12226669]; SNRPC (CORUM) [PMID 12226669]; SNRPD1 (IntAct/CORUM) [PMID 12226669, 14681455, 26912367, 30765414, 30975767]; SNRPD2 (IntAct/CORUM) [PMID 12226669, 14681455, 26912367, 30765414, 30975767]; SNRPD3 (IntAct/CORUM) [PMID 12226669, 14681455, 26912367, 30765414, 30975767]; SNRPE (IntAct/CORUM) [PMID 12226669, 14681455, 26912367, 30765414, 30975767]; SNRPF (IntAct/CORUM) [PMID 12226669, 14681455, 26912367, 30765414, 30975767]; SNRPG (IntAct/CORUM) [PMID 12226669, 14681455, 26912367, 30765414, 30975767]; SNU13 (IntAct/CORUM) [PMID 12226669, 14681455, 26912367, 30765414, 30975767]; SNW1 (CORUM) [PMID 12226669]; SPEN (CORUM) [PMID 12226669]; SRRM1 (CORUM) [PMID 12226669]; SRRM2 (CORUM) [PMID 12226669]; SRRT (CORUM) [PMID 12226669]; SRSF1 (CORUM) [PMID 12226669]; SRSF11 (CORUM) [PMID 12226669]; SRSF2 (CORUM) [PMID 12226669]; SRSF3 (CORUM) [PMID 12226669]; SRSF4 (CORUM) [PMID 12226669]; SRSF5 (CORUM) [PMID 12226669]; SRSF6 (CORUM) [PMID 12226669]; SRSF7 (CORUM) [PMID 12226669]; SRSF9 (CORUM) [PMID 12226669]; SYF2 (CORUM) [PMID 12226669].
LSM7 is in a complex with TCERG1 (CORUM) [PMID 12226669]; TFIP11 (CORUM) [PMID 12226669]; THOC1 (CORUM) [PMID 12226669]; THOC2 (CORUM) [PMID 12226669]; THOC3 (CORUM) [PMID 12226669]; THOC5 (CORUM) [PMID 12226669]; THOC6 (CORUM) [PMID 12226669]; THOC7 (CORUM) [PMID 12226669]; TRA2B (CORUM) [PMID 12226669]; TRIR (CORUM) [PMID 12226669]; TXNL4A (IntAct/CORUM) [PMID 12226669, 14681455, 26912367, 30765414, 30975767]; U2AF1 (CORUM) [PMID 12226669]; U2AF2 (CORUM) [PMID 12226669]; U2SURP (CORUM) [PMID 12226669]; USP39 (IntAct/CORUM) [PMID 12226669, 14681455, 26912367, 30765414, 30975767]; VIRMA (CORUM) [PMID 12226669]; WBP11 (CORUM) [PMID 12226669]; WTAP (CORUM) [PMID 12226669]; XAB2 (CORUM) [PMID 12226669]; ZNF207 (CORUM) [PMID 12226669].